Set: mantle zone of r3Ve
Species: Mus musculus (genes given as human orthologs)
Database: Harmonizome dataset Allen Brain Atlas Adult Mouse Brain Tissue Gene Expression Profiles
Set type: tissue
Association: gene-tissue associations by differential expression of gene across tissues
Measurement: gene expression by in situ hybridization

High expression (545):
MRPL52, MS4A5, SSBP1, APOL2, FGF16, MOB2, C1R, ZDHHC3, MPC2, PTRHD1, RGP1, PLPP5, PPA1, RRAGB, GGA3, WNK1, GLS2, SHISAL2B, MPC1, LRRC3C, OSM, SIGLEC8, MRPL34, SENP5, HIBCH,
TMEM102, FMO3, LRPPRC, MRS2, RABGEF1, SPATA21, MRPL3, CABLES2, OSBPL7, CDX4, ATP23, EXOC3L1, INSR, USP8, SFTPC, SMIM19, MARK1, CCDC126, GPR107, PTGER1, NARS1, PRMT9, FGD1, ZNF367, DDX49,
CRYGN, ATP6V1G3, WTAP, MRPL20, IKBKG, MRPS10, TIMM21, RADX, SLC37A4, SMAD6, DDX52, SALL4, SYT3, SLC44A1, FITM2, ZNF398, CDS1, FANCI, OGDHL, ASAH2, ACO2, LRRC26, MYO6, RASSF4, HECTD1,
CHPF, SCO1, ELMOD2, TRNP1, C3orf62, POM121L2, TMEM126B, FUT9, MVB12B, KRT73, CCDC85B, ACP1, TTK, RUVBL2, ESRRG, AHCYL1, FBXO40, JAKMIP2, SEC14L4, MAP1A, MRPL47, LRR1, PDE12, OR10W1, TIMM8A,
HPD, GTPBP3, TSEN15, TIMM10, SMCO2, ABCA5, ACTA1, TRMU, PDRG1, TTC39B, MBNL1, CDR2L, EBAG9, BCAS1, BLOC1S5, WARS1, MECR, SLC10A3, TNFAIP3, HCCS, PITRM1, MRPL54, POLH, PCYOX1L, FBXL8,
KIFC3, NIF3L1, KNOP1, PRMT3, NDUFB2, RWDD1, ZDHHC1, USP20, MEP1B, TDP2, ASB10, KIF3B, ZIK1, KCTD8, PRIMPOL, CPEB3, ITGAX, KCNJ13, DRC2, NIPBL, KCNRG, NIPA1, ARHGAP9, MRPS11, RNF223,
RBAK, NAALADL1, SP7, HELQ, TREX2, ENPEP, NDUFB6, DIAPH1, PIGO, CCDC191, NDUFB3, TTC23, N4BP3, DYNLT3, OR13G1, DMP1, KLK14, GHITM, PARP2, GPR183, EIF2AK1, GANC, NR1D2, NDUFAB1, LPCAT2,
TSEN54, TXNRD1, MVB12A, KCNJ10, SS18L2, KIF2B, LYPLA1, CKLF, PFKFB3, PIGG, NAP1L4, PARG, TRADD, PTH, ZNF597, ADAMTS3, PJVK, CCDC42, ALKBH6, NDUFA3, SLC16A1, ZMAT1, NXPE2, CAT, EPM2A,
KLHL6, ITGA9, ELOVL5, MRPS2, RECQL, SLC29A2, CHCHD7, EIF5A2, SLC60A2, UBL3, SHROOM4, IL13RA2, HAT1, FERMT3, EPHB2, PAQR4, UQCR10, ATP5MG, ST13, MMP2, IVD, RNASEH1, ABCA2, PALS1, SIX6,
MRPL46, COQ10A, WDR59, DENR, BICD2, GORAB, EDEM3, TRIM72, PSTK, ZCCHC4, PSMC1, ARL14EP, PYROXD1, RLIM, NABP1, ITSN1, BRI3, CEP152, DMGDH, ANO10, SIAH2, PRKAG1, LYSMD1, NT5C1A, FCHSD2,
CFAP107, PSMD5, RDH14, VGLL1, GLIS2, TDRP, CAPRIN1, FRMD5, SLC25A33, PLP1, ZNF146, CD70, ABHD17A, FSIP1, DPYSL3, PIP4K2A, OSTF1, STK31, CPLX1, UBE2R2, FES, GPX4, NSRP1, ENO3, POLRMT,
NGDN, INO80D, POLR1F, DDX56, PNPT1, RPP14, TSC22D3, WDTC1, CAD, ORC1, THNSL1, ATG2A, FGF18, ZCCHC2, MUC5B, ACTL7A, CSTF1, KBTBD3, TNK2, SACM1L, TSFM, BCHE, NSD1, ACSS2, MSANTD3,
UFD1, ITGA2, SERF2, KCNA1, KLHL40, ARHGAP15, TLK2, SEC11C, VPS41, PPIG, TMEM185A, FAM228A, DTNBP1, AZGP1, OGDH, COQ5, ING3, KATNIP, PRXL2A, SVIP, INHBB, ZNF354B, DACH2, ARL6IP6, SIAE,
SYMPK, SMAD7, GPR137, ACYP2, KYAT3, COQ6, UFSP2, DAB2, SLC36A1, HTRA2, CFAP70, IFNB1, UBR1, HADHB, GRSF1, RMP64, HMGXB4, AGTR2, RP1, GAS6, CCDC102A, NIBAN2, FBXO5, NR1H2, ODF1,
IL1A, ZNF212, RIOX1, HAS3, DEXI, S100A13, CEP43, CC2D1B, EEF1AKMT2, CCDC110, WDFY2, LDAH, POFUT2, ATF1, TBC1D2B, ATP5MJ, OCEL1, CHPF2, ALG1, MAP7D2, PROSER1, COX5A, NDUFA10, ZNF605, MFRP,
LIPF, EIF2S3, KRT222, CDK8, CCDC121, LRRC61, MRPL16, UFM1, CDV3, APOO, TMEM87A, MIPOL1, CTBS, MGMT, SLC25A39, MRPL13, CENPL, QTRT2, NPB, SLC25A25, RRN3, HHATL, ITPR2, ANKRD34B, MPHOSPH9,
FANCM, B9D1, LRBA, RNF34, TP53BP2, H1-6, C9orf50, CLMB, ZNF444, GMPR, LRRFIP1, TMEM86B, TTR, PLCD4, SNRPD1, NRG3, GATA1, BCAT1, WDR7, IP6K3, CXCR3, RPGRIP1L, LPIN3, NDUFS1, NECAP1,
COX11, POLR2J, IL40, SLC45A4, KIAA1614, MUTYH, SCRT1, TSPAN12, HCN2, PHKG2, TAL2, ANKRD9, TMEM135, TGM1, ADPRM, MTA3, COPRS, BCL2, SIK3, PDHB, SELENOI, GPCPD1, FKBP7, LIMK2, XAF1,
CLGN, STARD9, DGAT1, TCAF2, NAALAD2, TIGAR, SLC28A1, ZNF449, SLC10A6, SAXO6, CIAPIN1, C1QBP, TM2D1, KCNH2, LYSMD2, LGMN, GPR157, DIP2A, DDX59, SAR1B, HTRA4, RPP30, CFL2, NUAK2, SELENOP,
NFKBID, RAB32, GSKIP, SCRN2, DCAF15, MRPL22, DCUN1D4, NAA50, DDX10, FHDC1, VWA8, WWOX, SUCNR1, LGALS2, IL7, NKIRAS1, NOP14, IRAG2, PGP, MFAP3L, NOL9, TFF3, STAM, CEP290, SSUH2,
B3GALT5, PLAA, C5AR1, GLRB, PLEKHM2, CCDC68, SPR, CASP14, ACAD9, KCNJ1, LRRC47, NPC1, PPP3CC, SEC23IP, QRSL1, FBXO7, PAQR9, ACAD11, COG7, PTPRCAP, KHK, CYP2U1, CCDC174, STK24, HAPLN4,
STPG3, C1orf159, NUFIP2, BABAM1, TMEM230, NOD1, EIF5B, RPF1, MED28, PANX2, LAMTOR2, CDKN3, DUSP28, ARHGEF11, CACNG7, NEFH, MUCL3, GNE, LRRC8C, RMC1

Low expression (357):
RAMP1, MPO, SLC14A2, PCDH18, CALHM5, GNAT2, FCER2, RNF183, PDE4B, SLC33A2, AKNAD1, LHFPL2, MARVELD1, ZNF778, COL25A1, PCDHGA12, ACTN2, MCM3, CST11, REG3G, TAF12, PDLIM5, CXCL13, CRABP2, POU5F1,
SCN3B, MANSC1, IYD, FBXL6, SERPINB13, PSME1, TGFB1I1, C3AR1, RTN4RL1, GRIK5, ZNF667, CLDN8, DNASE1, OSBPL3, MPZL1, RBM4B, TRPV1, PNRC2, EXOC6, NOS3, VAMP2, TRPS1, TIPE3, CIMAP1A, SPINDOC,
SLC25A38, CRIP1, CCDC15, JPH4, GHRHR, CYP21A2, PDE3B, SLC6A6, PER1, CDH11, ADAM10, LYPLAL1, DCAF7, LTK, ARHGEF7, NOX4, AMN, PARD6B, ASTN1, C19orf44, POGLUT2, NUPR1, NXPH2, GABRB1, PEX12,
TM7SF3, CPNE5, SLCO2A1, MMP17, VSIR, PDGFRA, CHRM4, GBP5, SLC12A7, CASD1, CNGA4, LRATD1, PSAPL1, IGFBP1, UGT2A2, NCOR1, TRPM6, GSTO2, VWDE, FLRT3, DAGLA, RASL11A, SCN2A, COMMD3-BMI1, UNC93A,
BPIFB3, TPH2, MFSD2A, PCSK1, ITGA11, LIX1, UNK, FOXJ2, BOLL, RHCG, MYOCD, PTPRU, LCN6, CXADR, NPY, KLK12, SETBP1, CCL5, CALCRL, SLX9, PCDHA11, CSF3R, PPEF2, ALG9, ARID1B,
RASSF1, ASIC2, GPRIN1, KDM6A, HOOK1, LRRIQ4, AMELY, KCNQ5, PGAP1, EFHB, IRF7, SUSD5, RFLNB, PFN4, THAP1, DMBT1, CLYBL, CAPN10, AADAC, SLTM, DISP3, CACNA1E, FZD2, UQCRQ, TMEM119,
SBF2, PRR9, KCNB1, LRRC10, RAG1, ADCY6, GAP43, TFAP2E, BDNF, PELI1, SYT10, UTP4, RFX3, MIMS2, MED7, POF1B, RFX1, SLC36A2, CPNE7, C1QC, RHBDF1, SPATA2, ZNF608, ADRA2B, TENM4,
EIF4EBP1, C1QTNF9B, TFAP2D, SNAI2, ADAMTS9, CRYL1, FBXL16, SAR1A, CNOT3, CELF5, OSGEP, PCDHA5, SCN3A, ACTL7B, NCK2, HSPA1L, MCFD2, FBXL19, SERPINA11, TNFSF13, SP4, ANKS4B, DGKG, RHAG, RTCB,
CRY2, CLEC1B, AHCTF1, HTR1A, PLIN2, PARD3, SH3RF3, LCN2, ARF3, SOX4, UNC5D, ARPC1B, BRINP1, FOXF2, CRNKL1, TREM1, RAD51AP1, UTP15, PAMR1, LRTM1, MSR1, GPR153, HSCB, HOXA10, NT5C2,
RELN, KCNG3, MAS1, PCDHA9, TSSK2, CUTC, FAH, GARNL3, MAB21L3, PRKAR2B, CPSF7, NME3, MYBPC2, B3GALT2, ARPP21, IGFBP3, RELL1, NCOA5, GNB1L, SLC66A1, NTF3, DAPK2, CPA1, IL34, RNF138,
CLNK, PRRC2B, ELF4, DRD1, SRPX, CCN4, UBE2G2, CEP68, C1D, C9orf43, DNTT, HPX, AIPL1, SENP7, IL22RA1, DLX6, PCDHA3, KRT81, STK32B, GPR146, CIAO3, AUTS2, HYAL1, DICER1, RASAL1,
PRG2, MED1, TMEM91, MAOB, P2RY12, SPINT1, CHAC1, LRRC3B, EIF4ENIF1, CNIH3, PGLS, SLC35A1, BNC1, ZNF354A, PCDHA10, HSPA12B, SERPINI2, CCSAP, GPR17, ASIC3, CHRM1, CDK5R1, KCNT2, PRKG2, GASK1B,
IL10RB, ARHGAP17, KLF4, RNASE13, PDE1A, GLCE, DAB1, GRM7, CPA5, IGSF8, GNG12, FAM53A, CYP1A1, F2RL2, PCDHGA10, ENOX1, RFC4, ZEB2, STX1A, RAB5C, LCTL, AGAP2, SECTM1, CGA, ARG2,
ETV5, EIF5A, LSM6, PRPH2, LAX1, IL13RA1, ARL4A, NTSR2, HPCAL4, GRIA1, GALNT5, WDHD1, ULBP1, LHFPL1, CBX2, ANXA13, PSD3, SYNPO, FJX1, AP3M2, CRACDL, CNTN3, COL22A1, CAMK2B, GABRA4,
AMZ1, EFNA5, GABPB2, MICOS10, TSLP, VSIG10L, GNAO1
